# liver development

Organism: Homo sapiens
Source: Harmonizome dataset GO Biological Process Annotations 2015
Set type: biological process

The process whose specific outcome is the progression of the liver over time, from its formation to the mature structure. The liver is an exocrine gland which secretes bile and functions in metabolism of protein and carbohydrate and fat, synthesizes substances involved in the clotting of the blood, synthesizes vitamin A, detoxifies poisonous substances, stores glycogen, and breaks down worn-out erythrocytes. (Gene Ontology, GO_0001889)

Genes (84):
- AK2 (adenylate kinase 2)
- ONECUT1 (one cut homeobox 1)
- GATA6 (GATA binding protein 6)
- NF1 (neurofibromin 1)
- PROX1 (prospero homeobox 1)
- ONECUT2 (one cut homeobox 2)
- UCP2 (uncoupling protein 2)
- CADM1 (cell adhesion molecule 1)
- HLX (H2.0 like homeobox)
- SMAD3 (SMAD family member 3)
- ICMT (isoprenylcysteine carboxyl methyltransferase)
- MET (MET proto-oncogene, receptor tyrosine kinase)
- PCSK9 (proprotein convertase subtilisin/kexin type 9)
- CPB2 (carboxypeptidase B2)
- PDX1 (pancreatic and duodenal homeobox 1)
- RARA (retinoic acid receptor alpha)
- UGT1A1 (UDP glucuronosyltransferase family 1 member A1)
- SEC63 (SEC63 protein translocation regulator)
- ARID5B (AT-rich interaction domain 5B)
- WNT4 (Wnt family member 4)
- TK1 (thymidine kinase 1)
- ADA (adenosine deaminase)
- PKD2 (polycystin 2, transient receptor potential cation channel)
- CEBPA (CCAAT enhancer binding protein alpha)
- EGFR (epidermal growth factor receptor)
- STAT5B (signal transducer and activator of transcription 5B)
- COBL (cordon-bleu WH2 repeat protein)
- GNPNAT1 (glucosamine-phosphate N-acetyltransferase 1)
- XBP1 (X-box binding protein 1)
- UPF2 (UPF2 regulator of nonsense mediated mRNA decay)
- OTC (ornithine transcarbamylase)
- HGF (hepatocyte growth factor)
- JARID2 (jumonji and AT-rich interaction domain containing 2)
- QDPR (quinoid dihydropteridine reductase)
- FPGS (folylpolyglutamate synthase)
- CEBPB (CCAAT enhancer binding protein beta)
- SMARCA4 (SWI/SNF related BAF chromatin remodeling complex subunit ATPase 4)
- PTPN3 (protein tyrosine phosphatase non-receptor type 3)
- FOXM1 (forkhead box M1)
- RUNX1 (RUNX family transcription factor 1)
- CDKN2B (cyclin dependent kinase inhibitor 2B)
- NODAL (nodal growth differentiation factor)
- AACS (acetoacetyl-CoA synthetase)
- HMGCL (3-hydroxy-3-methylglutaryl-CoA lyase)
- DBP (D-box binding PAR bZIP transcription factor)
- PHF2 (PHD finger protein 2)
- SP3 (Sp3 transcription factor)
- NOTCH1 (notch receptor 1)
- IFT88 (intraflagellar transport 88)
- VWF (von Willebrand factor)
- RPGRIP1L (RPGRIP1 like)
- SOD2 (superoxide dismutase 2)
- MRTFB (myocardin related transcription factor B)
- BAAT (bile acid-CoA:amino acid N-acyltransferase)
- ALDH9A1 (aldehyde dehydrogenase 9 family member A1)
- ASNS (asparagine synthetase (glutamine-hydrolyzing))
- ASS1 (argininosuccinate synthase 1)
- ATG7 (autophagy related 7)
- SP1 (Sp1 transcription factor)
- LSR (lipolysis stimulated lipoprotein receptor)
- RB1CC1 (RB1 inducible coiled-coil 1)
- ARG1 (arginase 1)
- PKD1 (polycystin 1, transient receptor potential channel interacting)
- CCND1 (cyclin D1)
- PTCD2 (pentatricopeptide repeat domain 2)
- CEBPG (CCAAT enhancer binding protein gamma)
- CTNNB1 (catenin beta 1)
- BDH1 (3-hydroxybutyrate dehydrogenase 1)
- CITED2 (Cbp/p300 interacting transactivator with ED-rich tail 2)
- RELA (RELA proto-oncogene, NF-kB subunit)
- IGF2R (insulin like growth factor 2 receptor)
- MAN2A1 (mannosidase alpha class 2A member 1)
- MED1 (mediator complex subunit 1)
- ALDH1A2 (aldehyde dehydrogenase 1 family member A2)
- ARF6 (ARF GTPase 6)
- JUN (Jun proto-oncogene, AP-1 transcription factor subunit)
- ACAT1 (acetyl-CoA acetyltransferase 1)
- HMGCS1 (3-hydroxy-3-methylglutaryl-CoA synthase 1)
- TGFBR3 (transforming growth factor beta receptor 3)
- HES1 (hes family bHLH transcription factor 1)
- RHBDD3 (rhomboid domain containing 3)
- CAD (carbamoyl-phosphate synthetase 2, aspartate transcarbamylase, and dihydroorotase)
- NKX2-8 (NK2 homeobox 8)
- KLF1 (KLF transcription factor 1)

Link: http://amigo.geneontology.org/amigo/term/GO:0001889
